Organism: Homo sapiens
Source: Harmonizome dataset GO Biological Process Annotations 2025
Set type: biological process
Association: gene-biological process associations from curated gene annotations
Measurement: association by literature curation

Genes (17):
CACNA1C CACNA1S CACNB1 CACNB2 CACNG1 CTTN EDN1 EDN2 EDN3 ENO1 F2R MYOCD NMU PROK2 SPHK1 SRF TACR2

Gene set: positive regulation of muscle contraction
Any process that activates or increases the frequency, rate or extent of muscle contraction. (Gene Ontology, GO_0045933)
Link: http://amigo.geneontology.org/amigo/term/GO:0045933
